Organism: Homo sapiens
Source: TISSUES (Jensen lab), knowledge channel; confidence from 1 to 5
Aspect: BrendaTissueOBO

Genes annotated directly: confidence 4, UniProtKB-RC (50):
TGM3, MGST1, EGR1, ARID5B, CDC123, HMOX1, COL9A2, PTPRK, LORICRIN, TGM5, DSC1, PCMT1, DLX3, YY1, DUSP1, NFIX, DLX4, DSC3, BDKRB2, CD44, PDGFRA, SPINK6, ABCC8, COL17A1, DSG1,
CNOT9, CCL11, CPOX, KLC1, ADGRE5, KRT10, TRUB1, ADH7, DUSP6, PTX3, UBE2S, IFIT3, SCEL, AKT1, FGF9, CD86, PLXNC1, SERPING1, GBP2, FLG, GSK3A, NFIB, PDE3A, DSP, CCL13

Term: external male genital organ
The external genitalia in the male, comprising the penis, scrotum, and urethra.
Identifier: BTO:0003097
Parent terms: part of male reproductive system
Child terms with annotated genes: penis (50)
